GO term: positive regulation of anaphase-promoting complex-dependent catabolic process
Species: Canis lupus familiaris
Database: Gene Ontology annotations
Description: Any process that activates or increases the frequency, rate or extent of anaphase-promoting complex-dependent catabolic process.
Identifier: GO:1905786
Parent terms: is a positive regulation of proteasomal ubiquitin-dependent protein catabolic process; is a regulation of anaphase-promoting complex-dependent catabolic process
Regulates: positively regulates anaphase-promoting complex-dependent catabolic process
Aspect: biological process
Evidence codes: IBA biological aspect of ancestor; IEA electronic annotation

Genes annotated directly (3):
- CDC20 (cell division cycle 20): involved in, IBA; IEA
- CDC20B (cell division cycle 20B): involved in, IEA
- FZR1 (fizzy and cell division cycle 20 related 1): involved in, IEA
